GO term: glycoprotein Ib-IX-V complex
Species: Bos taurus
Database: Gene Ontology annotations
Description: A transmembrane signaling receptor complex found exclusively on platelets. Involved in haemostasis and thrombosis where it aids blood coagulation.
Identifier: GO:1990779
Synonyms: CD42; GPIb-IX-V complex; GPIb-V-IX complex
Parent terms: is a glycoprotein complex; is a plasma membrane signaling receptor complex
Aspect: cellular component
Evidence codes: IBA biological aspect of ancestor; IEA electronic annotation

Genes annotated directly (4):
- E1B863: part of, IEA
- GP1BA (glycoprotein Ib platelet subunit alpha): part of, IEA
- GP5 (glycoprotein V platelet): part of, IBA; IEA
- GP9 (glycoprotein IX platelet): part of, IEA
